Organism: Danio rerio
Source: FishEnrichr library GO Biological Process GeneRIF
Set type: genes linked to the term through PubMed papers that mention both

Genes (11):
- cdh5 (cadherin 5)
- nppb (natriuretic peptide B)
- erbb2 (erb-b2 receptor tyrosine kinase 2)
- has2 (hyaluronan synthase 2)
- bmp4 (bone morphogenetic protein 4)
- fbn3 (fibrillin 3)
- nppa (natriuretic peptide A)
- med10 (mediator complex subunit 10)
- chsy1 (chondroitin sulfate synthase 1)
- npnta (nephronectin a)
- tbx2b (T-box transcription factor 2b)

Set: cardiac jelly development (GO:1905072)
